GO term: regulation of behavior
Species: Rattus norvegicus
Database: Gene Ontology annotations
Description: Any process that modulates the frequency, rate or extent of behavior, the internally coordinated responses (actions or inactions) of whole living organisms (individuals or groups) to internal or external stimuli.
Identifier: GO:0050795
Synonyms: regulation of behaviour
Parent terms: is a regulation of multicellular organismal process
Regulates: regulates behavior
Child terms with annotated genes: regulation of circadian sleep/wake cycle (42); positive regulation of behavior (49); negative regulation of behavior (36); regulation of feeding behavior (52); regulation of locomotion involved in locomotory behavior (12); regulation of male mating behavior (4); regulation of locomotor rhythm (4); regulation of grooming behavior (6); regulation of behavioral fear response (18)
Aspect: biological process
Evidence codes: IEA electronic annotation; ISO sequence orthology; ISS sequence or structural similarity

Genes annotated directly (5):
- Mdk (midkine): involved in, IEA; ISO
- Aim2 (absent in melanoma 2): involved in, IEA; ISO
- Htr2b (5-hydroxytryptamine receptor 2B): involved in, IEA; ISS; ISO
- Ahi1 (Abelson helper integration site 1): involved in, ISS; ISO
- Ccl3 (C-C motif chemokine ligand 3): involved in, ISS; ISO

Genes annotated directly: involved in, ISO (4):
Hoxa1, Baiap3, Reln, Mbd5

Genes annotated directly: involved in, IEA (5):
Htr1b, Htr1a, Drd2, Htr1d, Mtor

Further genes annotated to more specific terms (117):
Shank3 Rspo1 Ada Tacr3 Gla Mef2c Nr2c2 Chrnb2 Crhr1 Ucn Napepld Adora2a Stra6 Nr3c1 Arrdc3 Pglyrp1 Retn Lepr Parp1 Zfhx3 Hdac2 Esr2 Ghrl Pyy Npy2r
Adora1 Stat3 Nmu Fam237a Pomc Opn4 Cck Ghrh Dgat1 Cckbr Fto Trh Grpr Gpr171 Crh Npy Rag1 Ptgdr Nps Ptger1 Ins2 Alb Eif2ak4 Cort Adrb1
Oprk1 Xndc1n Gria1 Il18 Apoe Npas2 Gja1 Nr4a3 Insr Gnai1 Grin2b Mtnr1b Uts2 Crhr2 Hdac4 Gad1 Ift88 Per3 Nlgn1 Mc1r Ptgds Mchr1 Dlg4 Penk Ankrd26
Ephb2 Trpc2 Sgip1 Ptger4 Agrp Kcna2 Casp1 Hcrtr2 Cnr1 Oprl1 Qrfp Opn3 Ptger3 Ahr Nts Nr1d1 Cfap20 Fam237b Ptgdrl1 Drd1 Ntsr1 Ptger2 Dbn1 Uts2r Grp
Cartpt Pmch Vps35 Ghrhr Il6 Cntnap4 Mecp2 Mc4r Drd3 Csf2 Fxr1 Nrxn1 Slc24a4 Mc3r Ttc21b Ghsr Npsr1
